Organism: Mus musculus
Source: miEAA, miRTarBase mature

microRNAs (4):
mmu-miR-3074-5p, mmu-miR-124-3p, mmu-miR-3113-5p, mmu-miR-691

microRNA set: Sp4
